# 18S rRNA cytidine N-acetyltransferase activity

Organism: Arabidopsis thaliana
Source: Gene Ontology annotations
Aspect: molecular function
Evidence codes: IBA biological aspect of ancestor; IEA electronic annotation

Catalysis of the reaction: a cytidine in 18S rRNA + acetyl-CoA + ATP + H2O = an N(4)-acetylcytidine in 18S rRNA + ADP + phosphate + CoA + H+.

Genes annotated directly (2):
- AT1G10490 (GNAT acetyltransferase (DUF699)): enables, IBA; IEA
- AT3G57940 (GNAT acetyltransferase (DUF699)): enables, IBA; IEA

Identifier: GO:1990883
Parent terms: is a N-acetyltransferase activity; is a catalytic activity, acting on a rRNA
